Organism: Canis lupus familiaris
Source: Gene Ontology annotations
Aspect: molecular function
Evidence codes: IBA biological aspect of ancestor; IEA electronic annotation

Genes annotated directly (7):
- A0A8I3NJ68: enables, IBA
- LYPD6 (LY6/PLAUR domain containing 6): enables, IBA; IEA
- GPIHBP1 (glycosylphosphatidylinositol anchored high density lipoprotein binding protein 1): enables, IEA
- LY6G6D (lymphocyte antigen 6 family member G6D): enables, IBA; IEA
- LY6H (lymphocyte antigen 6 family member H): enables, IEA
- LYPD1 (LY6/PLAUR domain containing 1): enables, IEA
- LY6E (lymphocyte antigen 6 family member E): enables, IBA; IEA

GO term: acetylcholine receptor inhibitor activity
Binds to and stops, prevents or reduces the activity of an acetylcholine receptor.
Identifier: GO:0030550
Parent terms: is a signaling receptor inhibitor activity; is a acetylcholine receptor regulator activity
